Relations of Homo sapiens PHF21B in curated interaction databases, through Pathway Commons

PHF21B interacts with BANP (IntAct/BioGRID) [PMID 26871637]; BRMS1L (IntAct/BioGRID) [PMID 24981860]; CAT (IntAct/BioGRID) [PMID 24981860]; HDAC1 (IntAct/BioGRID) [PMID 24981860, 28514442, 33961781]; HDAC2 (IntAct/BioGRID) [PMID 24981860]; KDM1A (IntAct/BioGRID) [PMID 24981860]; LTF (IntAct/BioGRID) [PMID 24981860]; MPO (IntAct/BioGRID) [PMID 24981860]; PHF13 (IntAct/BioGRID) [PMID 24981860]; PRTN3 (IntAct/BioGRID) [PMID 24981860]; RCOR1 (IntAct/BioGRID) [PMID 24981860, 33961781]; RCOR3 (IntAct/BioGRID) [PMID 24981860, 26871637]; RNF40 (IntAct/BioGRID) [PMID 24981860]; S100A8 (IntAct/BioGRID) [PMID 24981860]; S100A9 (IntAct/BioGRID) [PMID 24981860]; SCARA3 (BioGRID) [PMID 33961781]; SIN3A (IntAct/BioGRID) [PMID 24981860]; TFCP2 (BioGRID) [PMID 26871637].
PHF21B is in a complex with CTBP1 (CORUM) [PMID 16140033]; HDAC1 (CORUM) [PMID 16140033]; HMG20A (CORUM) [PMID 16140033]; HMG20B (CORUM) [PMID 16140033]; HSPA1A (CORUM) [PMID 16140033]; HSPA1B (CORUM) [PMID 16140033]; KDM1A (CORUM) [PMID 16140033]; PHF21A (CORUM) [PMID 16140033]; RCOR1 (CORUM) [PMID 16140033]; RCOR3 (CORUM) [PMID 16140033]; RREB1 (CORUM) [PMID 16140033]; ZMYM2 (CORUM) [PMID 16140033]; ZNF217 (CORUM) [PMID 16140033].